Set: PMC6361890-41467 2018 6958 MOESM5 ESM.xlsx-Genes Down-Regulated In BIN-67-Gene ID
Species: Homo sapiens
Database: Enrichr library Rummagene signatures
Study: PMC6361890
Set type: gene sets mined from supplementary tables of open-access papers
Resource: https://rummagene.com/

Labelled down (22):
- ALDH1A2 (aldehyde dehydrogenase 1 family member A2)
- ANGPTL1 (angiopoietin like 1)
- DMP1 (dentin matrix acidic phosphoprotein 1)
- EGR4 (early growth response 4)
- EYA4 (EYA transcriptional coactivator and phosphatase 4)
- FAM110C (family with sequence similarity 110 member C)
- FGB (fibrinogen beta chain)
- FGG (fibrinogen gamma chain)
- GCG (glucagon)
- GPR21 (G protein-coupled receptor 21)
- H1-3 (H1.3 linker histone, cluster member)
- H2BC13 (H2B clustered histone 13)
- IGF2 (insulin like growth factor 2)
- KERA (keratocan)
- NDST4 (N-deacetylase and N-sulfotransferase 4)
- NXPH1 (neurexophilin 1)
- POM121L2 (POM121 transmembrane nucleoporin like 2)
- PTGS2 (prostaglandin-endoperoxide synthase 2)
- SEMA3D (semaphorin 3D)
- TBX21 (T-box transcription factor 21)
- TM6SF1 (transmembrane 6 superfamily member 1)
- TSPAN8 (tetraspanin 8)
